GO term: nucleotide-excision repair involved in interstrand cross-link repair
Species: Drosophila melanogaster
Database: Gene Ontology annotations
Description: Any nucleotide-excision repair that is involved in interstrand cross-link repair.
Identifier: GO:1901255
Synonyms: NER involved in ICL repair; NER involved in interstrand cross-link repair; nucleotide-excision repair involved in ICL repair
Parent terms: is a nucleotide-excision repair; part of interstrand cross-link repair
Aspect: biological process
Evidence codes: IBA biological aspect of ancestor; IMP mutant phenotype

Genes annotated directly (3):
- mei-9 (meiotic 9): involved in, IBA
- PolQ (DNA polymerase theta): involved in, IMP PMID:20617203; IMP PMID:28542210
- Xpac (Xeroderma pigmentosum group A-like): involved in, IBA
